negative regulation of adipose tissue development
Bos taurus, Gene Ontology annotations

Any process that stops, prevents or reduces the frequency, rate or extent of adipose tissue development.

Identifier: GO:1904178
Synonyms: down regulation of adipose tissue development; down-regulation of adipose tissue development; downregulation of adipose tissue development
Parent terms: is a negative regulation of developmental process; is a negative regulation of multicellular organismal process; is a regulation of adipose tissue development
Regulates: negatively regulates adipose tissue development
Aspect: biological process
Evidence codes: IEA electronic annotation

Genes annotated directly (2):
- INHBE (inhibin subunit beta E): involved in, IEA
- POU4F2 (POU class 4 homeobox 2): involved in, IEA
